trehalose absent from cell during heat shock
Schizosaccharomyces pombe, PomBase single-locus phenotype annotations

A cell phenotype observed in the vegetative growth phase of the life cycle in which the amount of trehalose measured in a cell is too low to detect.

Identifier: FYPO:0001448
Synonyms: absent trehalose; trehalose absent from cell during vegetative growth and during heat shock
Parent terms: is a altered level of substance in cell during vegetative growth; is a altered cellular trehalose level

Genes whose perturbation gives this phenotype (1):
- tps1 (alpha,alpha-trehalose-phosphate synthase (UDP-forming)): tps1delta (deletion, Enzyme assay data) PMID:10223994; tps1delta (deletion, Substance quantification) PMID:9302019
